Organism: Drosophila melanogaster
Source: Gene Ontology annotations
Aspect: biological process
Evidence codes: IBA biological aspect of ancestor; IEA electronic annotation; IMP mutant phenotype; ISS sequence or structural similarity

Genes annotated directly (3):
- Nadk2 (NAD kinase 2, mitochondrial): involved in, IEA
- Nadk1a (NAD kinase 1a): involved in, IMP PMID:34965438; IEA; ISS; IBA
- Nadk1b (NAD kinase 1b): involved in, IMP PMID:34965438; IEA; ISS; IBA

GO term: NADP+ biosynthetic process
The chemical reactions and pathways resulting in the formation of nicotinamide adenine dinucleotide phosphate (NADP+) from NAD+. NADP+ is a coenzyme that interconverts with its reduced form, NADPH, in many redox and biosynthetic reactions.
Identifier: GO:0006741
Synonyms: NADP (oxidized) biosynthesis; NADP (oxidized) biosynthetic process; NADP (reduced) biosynthesis; NADP (reduced) biosynthetic process; NADP anabolism; NADP biosynthesis
Parent terms: is a purine nucleotide biosynthetic process; is a NADP+ metabolic process; is a nicotinamide nucleotide biosynthetic process; is a NAD+ metabolic process
